optic nerve glioma
Mus musculus, Rat Genome Database disease ontology annotations

Glial cell derived tumors arising from the optic nerve, usually presenting in childhood.

Identifier: DOID:4992
Synonyms: glioma of the optic nerve; Optic Glioma; optic gliomas; optic nerve gliomas
Parent terms: is a brain glioma; is a optic nerve neoplasm
Evidence codes: IMP mutant phenotype; ISO sequence orthology

Genes annotated directly (3):
- Cx3cr1 (C-X3-C motif chemokine receptor 1): onset, IMP PMID:23424002
- Alx4 (aristaless-like homeobox 4): ISO from ClinVar PMID:25741868
- Nf1 (neurofibromin 1): ISO from ClinVar PMID:10712197 | susceptibility, ISO PMID:21278392
